# GOBP_TRNA_WOBBLE_GUANINE_MODIFICATION

Organism: Homo sapiens
Source: MSigDB 2026.2.Hs, GO biological process

tRNA wobble guanine modification

Members (6):
QTRT1, SLC35F2, QTRT2, QTGAL, QTMAN, QNG1

Exact source: GO:0002099
